cholesterol O-acyltransferase activity
Caenorhabditis elegans, Gene Ontology annotations

Catalysis of the reaction: acyl-CoA + cholesterol = a cholesterol ester + CoA.

Identifier: GO:0034736
Synonyms: acylcoenzyme A:cholesterol O-acyltransferase activity
Parent terms: is a sterol O-acyltransferase activity
Aspect: molecular function
Evidence codes: IEA electronic annotation

Genes annotated directly (1):
- mboa-1 (O-acyltransferase): enables, IEA
